Gene set: ventricular cardiac muscle tissue morphogenesis (GO:0055010)
Species: Danio rerio
Database: FishEnrichr library GO Biological Process GeneRIF Predicted zscore
Set type: genes predicted for the term from their co-expression with genes already linked to it

Genes (90):
actn2b, adgra2, ahr2, alcama, aqp8a.1, bmp10, cav1, ccdc80, cdh2, cdh5, col18a1a, dag1, dtnba, dusp6, dysf, eng, epas1b, ephb4a, fbn3, fgf3, flt1, foxc1a, foxc1b, foxo4, gas6,
gata4, gata5, gata6, gna12a, heg1, hmcn2, hspb11, hspb7, hspg2, igf2b, igfbp6b, il6st, inppl1a, jam3b, kank3, kcnh6a, kdm6ba, kdr, kdrl, lamb1a, ldb3a, lrp5, lrrc39, ltbp3, macf1a,
mcamb, mef2ca, meis1b, mical2a, mical2b, mmp15b, msna, msrb3, myh10, myo18ab, myo1cb, myo1ea, notch1b, nppa, nppb, plekha7a, plod1a, popdc1, popdc2, ppp2r3a, prdm5, rbm24a, rnf207b, rock2a, slit3,
tbx20, tbx5a, tgfb2, tgfb3, tie1, tmem88a, tnnt2a, tpm4a, trim63a, trpv4, unc45b, vclb, vgll4b, wwtr1, zeb1b
